Set: MP_ABNORMAL_BRANCHING_INVOLVED_IN_BRONCHUS_MORPHOGENESIS
Species: Mus musculus
Database: MSigDB 2026.2.Mm, Mammalian Phenotype Ontology
Description: anomaly in the process in which the branched structure of the bronchus is generated and organized
Exact source: MP:0011027

Members (7):
Shh Mycn Fgf10 Itga3 Tcf21 Nkx2-1 Hoxa5
